gga-miR-12250-5p
Gallus gallus, miRDB v6.0

Method: targets predicted by MirTarget, scored from 50 to 100; a score above 80 is most likely real

Predicted targets, score 80 to 90 (17):
ARHGDIA ATP2B1 CHCHD5 COL1A2 HDGFRP3 HSD3B1 LAMTOR1 LOC425623 MXD1 PDCD11 PGGHG PHOSPHO1 PPP1R16B SEPTIN8 TRIM39.1 TTC9 TUBB

Predicted targets, score 90 to 100 (6):
CAPG, GCHFR, INO80D, LOC101752135, LOC430433, PIPOX

Transcript models since retired from RefSeq, score 80 or more (11):
- XM_001234658
- XM_003643835
- XM_015273251
- XM_015278653
- XM_015279832
- XM_015286261
- XM_015286263
- XM_015288725
- XM_015292515
- XM_015300147
- XM_415281
